E-box binding
Macaca mulatta, Gene Ontology annotations

Binding to an E-box, a DNA motif with the consensus sequence CANNTG that is found in the promoters of a wide array of genes expressed in neurons, muscle and other tissues.

Identifier: GO:0070888
Synonyms: E-box promoter binding
Parent terms: is a RNA polymerase II cis-regulatory region sequence-specific DNA binding
Aspect: molecular function
Evidence codes: IBA biological aspect of ancestor; IEA electronic annotation; ISS sequence or structural similarity

Genes annotated directly (5):
- MYC (MYC proto-oncogene, bHLH transcription factor): enables, IEA; ISS
- PPARG (peroxisome proliferator activated receptor gamma): enables, ISS
- SCX (scleraxis bHLH transcription factor): contributes to, IEA
- TCF3 (transcription factor 3): contributes to, IEA
- FIGLA (folliculogenesis specific bHLH transcription factor): contributes to, IEA

Genes annotated directly: enables, IBA (10):
- ATOH1 (atonal bHLH transcription factor 1)
- ATOH7 (atonal bHLH transcription factor 7)
- BHLHE22 (basic helix-loop-helix family member e22)
- BHLHE23 (basic helix-loop-helix family member e23)
- NEUROD4 (neuronal differentiation 4)
- NEUROD6 (neuronal differentiation 6)
- NEUROG2 (neurogenin 2)
- NEUROG3 (neurogenin 3)
- OLIG2 (oligodendrocyte transcription factor 2)
- OLIG3 (oligodendrocyte transcription factor 3)

Genes annotated directly: enables, IEA (29):
ASCL1, ASCL2, BHLHE41, BMAL1, BMAL2, CIART, CRY1, GATA3, HAND2, HDAC1, HIF1A, MAX, MITF, MYBBP1A, MYOD1, MYOG, NR1D1, PER1, PTF1A, SNAI1, SNAI2, SREBF2, TAL1, TCF15, TCF21,
TCF4, TFAP4, USF1, USF2

Genes annotated directly: enables, IBA; IEA (6):
- CLOCK (clock circadian regulator)
- HES1 (hes family bHLH transcription factor 1)
- NEUROG1 (neurogenin 1)
- ATOH8 (atonal bHLH transcription factor 8)
- NEUROD2 (neuronal differentiation 2)
- NEUROD1 (neuronal differentiation 1)
